LIPC-AS1
Homo sapiens, Enrichr library lncHUB lncRNA Co-Expression

Set type: genes whose expression correlates most with the named gene across public RNA-seq samples
Resource: https://amp.pharm.mssm.edu/lnchub/

Genes (100):
SPDYE9 TANC2 ACOX1 PKHD1 FSIP2 ACOT6 IQCM CCDC198 ACSM6 DLEU7 CCSER1 TAS2R13 MBNL3 INTU LIMD1 FSCB TEX47 ADAM10 NHLRC2 ZNF726 TAS2R50 ZNF66 TAS2R19 DAPK1 GJA9
TAS2R30 OR13H1 CD200R1L TAS2R3 ZNF816-ZNF321P ZNF98 RSKR WDR33 FBXW12 SGPL1 TFEC GABRR3 ANO6 FAM47A FAM186B GABRE C6orf163 OR13D1 MRGPRX1 ATF7IP2 NFAT5 TAMM41 SLC60A2 VPS13A HAVCR1
FREM2 ACER2 SLC9C1 ANKAR ZNF141 SPAM1 SCO1 TRIM38 ASIC5 KLF8 TMEM218 CCDC62 UGGT2 TAS2R46 ZNF493 DBT PXT1 PKD1L1 SMAD5 PAN2 ZNF91 KANSL1L ARL13A ZNF846 PM20D1
BRAF PPARG HNF1B ZNF611 IKZF2 ZNF808 RNF128 TPK1 ZBTB44 ANKRD61 GPC3 ZNF888 HEATR4 BTAF1 TAS2R20 SLC15A5 PLEKHH2 N4BP2L2 RGL4 PROX2 NUDT13 PHF6 AFF4 GCNT4 SPTLC3
